Organism: Macaca mulatta
Source: Gene Ontology annotations
Aspect: biological process
Evidence codes: IBA biological aspect of ancestor; IEA electronic annotation

Genes annotated directly (5):
- LOC700936 (glutathione hydrolase 1 proenzyme): involved in, IBA
- LANCL1 (LanC like glutathione S-transferase 1): involved in, IEA
- LANCL2 (LanC like glutathione S-transferase 2): involved in, IEA
- LANCL3 (LanC like family member 3): involved in, IEA
- GGT1 (gamma-glutamyltransferase 1): involved in, IBA

Further genes annotated to more specific terms (1):
PAM

GO term: peptide modification
The covalent alteration of one or more amino acid residues within a peptide, resulting in a change in the properties of that peptide.
Identifier: GO:0031179
Parent terms: is a peptide metabolic process
Child terms with annotated genes: peptide amidation (1)
